Organism: Homo sapiens
Source: DSigDB
Evidence: PubChem bioassay activity

Targets (2):
- TDP1 (tyrosyl-DNA phosphodiesterase 1): Potency 29.0929 uM
- RACGAP1 (Rac GTPase activating protein 1): IC50 46.48 uM

Compound: Phenidone
